Organism: Drosophila melanogaster
Source: Alliance of Genome Resources disease annotations
Evidence codes: IEA electronic annotation

Associated genes (2):
- mys (myospheroid): implicated via orthology, IEA based on ITGB3 (Hsa), Itgb3 (Mmu) | marker via orthology, IEA based on ITGB3 (Hsa)
- if (inflated): marker via orthology, IEA based on ITGA2B (Hsa) | implicated via orthology, IEA based on ITGA2B (Hsa), Itga2b (Mmu)

Disease: platelet-type bleeding disorder 16
A blood platelet disease characterized by autosomal dominant inheritance with macrothrombocytopenia, platelet anisocytosis, prolonged bleeding time but only mildly increased bleeding tendency that has material basis in heterozygous mutation in the ITGA2B gene on chromosome 17q21.31 or the ITGB3 gene on chromosome 17q21.32.
Identifier: DOID:0060691
Synonyms: autosomal dominant Glanzmann thrombasthenia; autosomal dominant thrombasthenia of Glanzmann and Naegeli; BDPLT16; Glanzmann thrombasthenia-like with macrothromocytopenia 1
Parent terms: is a autosomal dominant disease; is a blood platelet disease
